Organism: Homo sapiens
Source: Enrichr library Jensen COMPARTMENTS
Set type: proteins located in a subcellular compartment
Resource: http://compartments.jensenlab.org/

Genes (94):
INS, BGLAP, MUC3A, SDC4, GPC2, FGF23, GPC5, BCAN, OGN, DEFB4A, LALBA, DEFA1, NCAN, PROC, MUC21, WNT5A, WNT4, HSPG2, PROZ, PROS1, CSPG5, PCSK5, GAS6, SDF4, MUC5AC,
SOD3, AGRP, DEFA3, WNT5B, MUC20, MUC17, MUC4, CSPG4, MUC16, LHB, BLZF1, MMP14, PPIL2, SDC2, GPC6, ZG16, VTN, FMOD, DEFA5, MUCL1, FURIN, MUC15, MMP11, MUC19, LUM,
MUC6, MUC2, DCN, CGA, WNT3, WNT6, GPC3, DEFA4, MUC5B, SDC3, PRELP, MUC1, MUC12, NGF, DEFB4B, GPC4, DEFA6, VCAN, DEFB1, MUC7, SDC1, WNT1, HS3ST1, AGRN, ACAN,
WNT7A, DEFB103B, TGFB1, F10, KERA, F7, RAB33B, BGN, PCSK6, MMP16, GPC1, GOLIM4, OMD, WNT3A, WNT7B, DEFA1B, F9, F2, DEFB103A

Set: Golgi lumen
